Set: hypotrichosis 3(DOID:0110700)
Species: Caenorhabditis elegans
Database: WormEnrichr library Human Diseases from WormBase 2018
Set type: genes linked to a human disease

Genes (10):
ifb-1, ifc-2, ifa-4, ifa-3, ifd-2, ifa-1, ifd-1, mua-6, ifc-1, ifb-2
